Organism: Mus musculus
Source: Gene Ontology annotations
Aspect: biological process
Evidence codes: NAS non-traceable author statement

Genes annotated directly (2):
- Plau: involved in, NAS PMID:3920216
- Plaur: involved in, NAS PMID:3920216

Complexes and other annotated entities (1):
- uPA-uPAR complex: involved in, NAS PMID:3920216

Further genes annotated to more specific terms (15):
- F12 (coagulation factor XII (Hageman factor))
- Clec3b (C-type lectin domain family 3, member b)
- Plgrkt
- Serpine2 (serine (or cysteine) peptidase inhibitor, clade E, member 2)
- Plat
- Cpb2 (carboxypeptidase B2)
- Anxa2 (annexin A2)
- Eno1 (enolase 1, alpha non-neuron)
- Thbs1 (thrombospondin 1)
- Hpn (hepsin)
- Serpinf2 (serine (or cysteine) peptidase inhibitor, clade F, member 2)
- Meltf (melanotransferrin)
- S100a10 (S100 calcium binding protein A10 (calpactin))
- Serpine1 (serine (or cysteine) peptidase inhibitor, clade E, member 1)
- Ctsz (cathepsin Z)

GO term: regulation of plasminogen activation
Any process that modulates the rate, frequency or extent of plasminogen activation. Plasminogen activation is the process in which plasminogen is processed to plasmin.
Identifier: GO:0010755
Parent terms: is a regulation of protein processing
Regulates: regulates plasminogen activation
Child terms with annotated genes: positive regulation of plasminogen activation (8); negative regulation of plasminogen activation (8)
